Organism: Mus musculus
Source: Rat Genome Database disease ontology annotations
Evidence codes: IAGP association of genotype and phenotype; ISO sequence orthology

Genes annotated directly (1):
- Yars1 (tyrosyl-tRNA synthetase 1): IAGP from MouseDO; ISO from CTD; ISO from OMIM; 1 more

Disease: Charcot-Marie-Tooth disease dominant intermediate C
A Charcot-Marie-Tooth disease intermediate type that has material basis in heterozygous mutation in the YARS gene on chromosome 1p35.
Identifier: DOID:0110199
Synonyms: autosomal dominant intermediate Charcot-Marie-Tooth disease type C; Charcot-Marie-Tooth neuropathy, dominant intermediate C; CMTDIC; DI-CMTC
Parent terms: is a Charcot-Marie-Tooth disease intermediate type; is a autosomal dominant disease
